homoaconitate hydratase activity
Saccharomyces cerevisiae S288C, Gene Ontology annotations

Catalysis of the reaction: (-)-homoisocitrate = cis-homoaconitate + H2O.

Identifier: GO:0004409
Parent terms: is a hydro-lyase activity
Aspect: molecular function
Evidence codes: IEA electronic annotation; ISA sequence alignment; RCA reviewed computational analysis

Genes annotated directly (1):
- LYS4 (homoaconitate hydratase LYS4): enables, IEA; RCA (part of L-lysine biosynthetic process; occurs in cytosol; has input water; has input but-1-ene-1,2,4-tricarboxylate; has output (-)-homoisocitrate(3-)); RCA (part of L-lysine biosynthetic process; occurs in cytosol; has input (2R)-homocitrate(3-); has output water; has output but-1-ene-1,2,4-tricarboxylate); ISA PMID:9268014
